Gene list: PMC4339807-srep08542-s1.doc-0-EGR3 EGR3
Species: Homo sapiens
Database: Enrichr library Rummagene transcription factors
Study: PMC4339807
Set type: gene sets mined from supplementary tables of open-access papers
Resource: https://rummagene.com/

Genes (53):
- FBXW7 (F-box and WD repeat domain containing 7)
- JAK3 (Janus kinase 3)
- ERCC2 (ERCC excision repair 2, TFIIH core complex helicase subunit)
- H3-5 (H3.5 histone)
- LRRK2 (leucine rich repeat kinase 2)
- EIF4A2 (eukaryotic translation initiation factor 4A2)
- ERBB4 (erb-b2 receptor tyrosine kinase 4)
- KIT (KIT proto-oncogene, receptor tyrosine kinase)
- FOXL2 (forkhead box L2)
- FGFR2 (fibroblast growth factor receptor 2)
- JAK1 (Janus kinase 1)
- KLF4 (KLF transcription factor 4)
- ELF3 (E74 like ETS transcription factor 3)
- FGFR3 (fibroblast growth factor receptor 3)
- KRAS (KRas proto-oncogene, GTPase)
- LIFR (LIF receptor subunit alpha)
- HNF1A (HNF1 homeobox A)
- GATA2 (GATA binding protein 2)
- EP300 (EP300 lysine acetyltransferase)
- H3-3A (H3.3 histone A)
- FUBP1 (far upstream element binding protein 1)
- H1-2 (H1.2 linker histone, cluster member)
- GNA11 (G protein subunit alpha 11)
- HRAS (HRas proto-oncogene, GTPase)
- JAK2 (Janus kinase 2)
- MAP2K4 (mitogen-activated protein kinase kinase 4)
- GNAS (GNAS complex locus)
- GATA3 (GATA binding protein 3)
- EZH2 (enhancer of zeste 2 polycomb repressive complex 2 subunit)
- MAP2K1 (mitogen-activated protein kinase kinase 1)
- H3C13 (H3 clustered histone 13)
- MAPK8IP1 (mitogen-activated protein kinase 8 interacting protein 1)
- ERBB2 (erb-b2 receptor tyrosine kinase 2)
- HGF (hepatocyte growth factor)
- AMER1 (APC membrane recruitment protein 1)
- IDH1 (isocitrate dehydrogenase (NADP(+)) 1)
- EPHB6 (EPH receptor B6)
- KEAP1 (kelch like ECH associated protein 1)
- KDM5C (lysine demethylase 5C)
- FLT3 (fms related receptor tyrosine kinase 3)
- FOXA1 (forkhead box A1)
- H2BC5 (H2B clustered histone 5)
- GNAQ (G protein subunit alpha q)
- FOXA2 (forkhead box A2)
- GATA1 (GATA binding protein 1)
- IDH2 (isocitrate dehydrogenase (NADP(+)) 2)
- MECOM (MDS1 and EVI1 complex locus)
- H3C15 (H3 clustered histone 15)
- MAP3K1 (mitogen-activated protein kinase kinase kinase 1)
- EPPK1 (epiplakin 1)
- EPHA3 (EPH receptor A3)
- KDM6A (lysine demethylase 6A)
- H3C14 (H3 clustered histone 14)
